Phenotype: small molecule transport: increased (manganese(2+))
Species: Saccharomyces cerevisiae S288C
Database: Saccharomyces Genome Database phenotype annotations
Parent terms: is a small molecule transport: increased

Genes whose perturbation gives this phenotype (2):
- AHP1 (thioredoxin peroxidase AHP1): null, classical genetics, oleandrin (100ng/ml), oleandrin stimulated accumulation of Mn2+ is increased in the null mutant PMID:32957533
- PMR1 (Ca(2+)/Mn(2+)-transporting P-type ATPase PMR1): null, classical genetics, oleandrin (100ng/ml), oleandrin stimulated accumulation of Mn2+ is increased in the null mutant PMID:32957533
